# regulation of sporulation

Organism: Saccharomyces cerevisiae S288C
Source: Gene Ontology annotations
Aspect: biological process
Evidence codes: IGI genetic interaction; IMP mutant phenotype; NAS non-traceable author statement

Any process that modulates the frequency, rate or extent of sporulation, the process whose specific outcome is the progression of a spore over time, from its initiation to the mature structure.

Genes annotated directly (6):
- PTP3 (tyrosine protein phosphatase PTP3): involved in, IGI with PTP2 PMID:10679022
- AVT7 (Avt7p): involved in, IMP PMID:25266154
- HST1 (histone deacetylase HST1): involved in, NAS PMID:12612074
- RFM1 (Rfm1p): involved in, NAS PMID:12612074
- SUM1 (Sum1p): involved in, NAS PMID:12612074
- PTP2 (tyrosine protein phosphatase PTP2): involved in, IGI with PTP3 PMID:10679022

Complexes and other annotated entities (1):
- SUM1-RFM1-HST1 histone deacetylase complex: involved in, NAS PMID:12612074

Further genes annotated to more specific terms (11):
- AMA1 (Ama1p)
- CDC15 (serine/threonine protein kinase CDC15)
- IME1 (transcription factor IME1)
- MDS3 (Mds3p)
- PDR16 (phosphatidylinositol transporter)
- RSC1 (RSC subunit protein RSC1)
- RSC2 (Rsc2p)
- SPO77 (Spo77p)
- SPS1 (putative serine/threonine protein kinase SPS1)
- SUB1 (chromatin-binding transcription coactivator SUB1)
- UME6 (DNA-binding transcriptional regulator UME6)

Identifier: GO:0043937
Parent terms: is a regulation of developmental process
Regulates: regulates sporulation
Child terms with annotated genes: regulation of sexual sporulation (7); regulation of sporulation resulting in formation of a cellular spore (11); positive regulation of sporulation (4); negative regulation of sporulation (3)
